Organism: Mus musculus
Source: TFLink, small- and large-scale evidence (part 1 of 3)

Targets (8659):
Nadk, Pim3, Cfap54, Gpx8, Tyw3, Emp2, Mrpl3, Ccdc6, Nup205, Zc4h2, Gtf2ird1, Prkaca, Ptges3, Pigc, Adgrl3, Lsg1, Aasdhppt, Zfp558, Kcnc3, Tulp1, Lsm14b, Elapor1, Tbc1d5, Ufl1, Ppp1r18,
Ccar2, Rpl39, Ccdc59, Gpatch3, Dnajb6, Clspn, Stx1a, Tet2, Chek2, Fhip2b, Mterf3, Mapk6, Sh3kbp1, Cic, Socs7, Snrnp35, Lrrc8c, Kdm5a, Smim8, Cdc73, Gm20662, Smc6, Dmwd, Hsfy2, Pcmtd1,
Pan2, BC024139, Phrf1, Zc3h4, Gnb1l, Rab8a, Jmy, Il27ra, Pcid2, Lpin3, Ifit1bl2, Plpp5, Nhlrc1, Ogfrl1, Ankrd45, Espl1, Hdx, Ramp2, Ccng2, Boll, Gbp4, Mrpl58, Slc39a3, Cyp20a1, Gnrh1,
Pus1, Rgs9bp, Mapk9, Srp9, Rnf170, Esrra, Sp1, Cavin1, Smarcc2, Cntrob, Scrt2, Tspan32, Gm9958, Ap4b1, Fry, Foxp1, St8sia2, Trpc7, Tbl1xr1, Slc41a2, Pola2, Upb1, Ttc33, C1qbp, Arhgef10l,
Ankrd50, Tmc2, Farsa, Myo5a, Dyrk1a, Ldah, Npm1, Map4k4, Insig2, Tdpoz2, Pltp, Mta2, Mpdu1, Hcfc1, Agap1, Rpf1, Grin2d, Adcy1, Sap30l, 2810021J22Rik, Pofut4, Lrrtm2, Plekhg2, Ppil1, Prmt8,
Pitpnm2, Ipo5, Sema4d, Zfp385b, Cdk1, Prkar2a, Xkr7, Hmcn1, Med12, Ptbp2, Vapa, Cacnb4, Klf13, Kmt5b, Slc31a2, Ifrd2, Lama4, Traj38, Ppp4c, B230104I21Rik, Tff1, Sumo1, Lmna, C8b, Anp32e,
Ca3, Ttc14, Dcaf4, Mtg2, B3galt6, H2ac15, Csnk1a1, Entpd1, Dtd1, Oard1, Snx7, Fn1, Csrp2, Ccp110, Neurl2, Hnrnpa2b1, Taf7, Mcfd2, Cdkn2aip, Nfat5, Nid2, Supv3l1, Mark3, Hoxa11, Mrpl48,
Hmgxb3, Ero1b, Otub1, Wasf1, Ecel1, Zfp64, Il3ra, Bpifa3, Maf1, Cercam, Setd2, Mcts1, Rhebl1, Tcaf1, Dppa2, Vps72, Gm826, Rpp40, Zfp638, Snx9, Dnaja1, Tmem44, Arhgap44, Nags, Fam219a,
Dctd, Ttc1, Tex14, Nr4a2, Omp, Eno1, Arid1a, C2, Knop1, Rpf2, Psmg1, Cep85l, Rnf130, Ctbp2, Rab3d, Paip1, Paf1, Iscu, Proser3, Vhl, Rbm4b, Pnma8a, Ect2, Fbxl12, Fhip1b,
Nme1, Epb42, Frat1, Capn1, Nmnat2, Armc6, Rasl11a, Ecd, Apobec3, Golga4, Sema3c, Gm5447, Ppp2r1b, Pabir2, Atf6b, Or8k53, Zfp972, Arl6ip6, Stx12, Smyd4, Ptges3l, Smim18, Ireb2, Drd3, Igsf21,
Paqr8, Tsga10ip, Barhl2, Casq2, Ccdc91, Clvs1, Cdh12, Fhad1, 2310079G19Rik, Gnas, Tnip1, Trmu, Plpp3, Bub1, Rdh10, Tm2d1, Cdk13, Mapk15, Snx24, Ampd2, Zfp866, Prkca, Cwc25, Ccdc62, Kif1a,
Tfap2d, Cntnap2, Nom1, Mgat4c, Pdcd6, Zfp105, Cbfa2t2, Drp2, Layn, Psmb9, Txnl4b, Mllt3, Actr3, Arl14ep, Arhgef15, Alad, Ankrd13c, Fndc10, Tmem68, Or8d2b, Lmo3, Abcg2, E030030I06Rik, Pcmt1, Cdkl1,
Nat10, Cadm1, Tbc1d9, Dusp1, Gm20721, Psat1, Cdk5rap3, Plin3, Ubr7, Plk3, Fli1, Gm10382, Nbr1, Oplah, Katnal2, Nkx2-6, Pdgfra, Tfb2m, Eef1akmt1, Wtap, Lamb2, Angptl2, Ebf1, Rev3l, Sycp2l,
Mrpl27, Ebp, Acsl1, Scaf11, Mgat4b, Sart1, Tbc1d16, Ankzf1, Rft1, Adamtsl5, Nt5c3, Rrp36, Syt11, Osbpl3, Pcgf2, Cryga, Hoxd3, Tbc1d9b, Fzd8, Acaca, Gprasp2, Hnrnpf, Dalrd3, Ube2n, Exosc8,
Dazap1, Sde2, Kansl1, Zfp672, Minpp1, Nars2, R3hdm2, Cd2, Rsbn1l, Tex11, Hypk, Usp20, Ttc7, Rap1gap, Myh14, Adamts17, Hycc1, Clip1, Vtn, Mybbp1a, Mlxipl, Ap3s2, Trmt13, Gon4l, Arpc2,
Zbtb8os, Hspa12a, B3gnt5, Arhgap4, Srsf2, Ccser1, Traf6, AA986860, Daam1, Lamb3, Cox7b, Atg9a, Saraf, Dph2, Pcdhb14, Snrpc, Fignl1, Fibin, Cdh10, C1qtnf7, Nol4, Nif3l1, Ets1, Ehhadh, Ncald,
Cep135, Insc, Vmn1r175, Hoxa4, Rab40b, Tubgcp4, Hlcs, Cdh13, Ndufb5, Lif, Fhit, Arc, Rassf4, Sart3, Arhgap32, Fam98a, Mx1, Mrpl40, Gm20521, Uqcc6, Fam135b, Polr2a, Ryr2, Col6a6, Smim33,
Tvp23a, Edrf1, C2cd4b, Rhpn1, H2bc3, Coa5, Srsf3, Bloc1s6, Arpp19, Zfp354a, Chst8, Slx4ip, Mavs, Cst13, Runx3, Serpinb12, Limk2, Lbh, Hmgb2, Luc7l3, Hoxb2, Ppp4r3a, Cxxc5, Rps27a, Myl4,
Arl13b, Matr3, Sec14l5, Ptpn4, Gask1a, Ehd4, Senp7, Foxk1, Slc35f2, Slc5a11, Creb3l1, Rpl5, Dexi, Dnmt3b, Pole3, Or52n4, Plxna1, Or2f2, Pnn, Thumpd3, Camk1d, Gss, Phtf1, Acyp2, Imp4,
Rpn2, Esf1, Txndc9, C1qtnf4, Nebl, Tstd1, Hspa5, Slc39a5, Atl1, Kpna6, Itsn1, Git2, Ranbp6, Ankfy1, Pafah1b2, Smdt1, Fsd1, Cdk5rap2, Plch2, Cyfip1, Adck2, Ints9, Leprotl1, Dnaaf19, Smpd4,
Phf8, Cep350, Troap, Fastkd2, Tmem127, Amz2, Lsm4, Pcdha5, Inhca, Cox6c, Lmo4, Ppp1r3b, Rnf25, Sstr2, 1500011B03Rik, Tbc1d14, Olfm1, Tmem169, A330070K13Rik, Bcas2, Trp73, Cdpf1, Pcdh17, Hnrnpll, Lgals3bp,
Pja1, Mlh3, Tceal8, Atp11a, Ckmt1, Or8g2, Arsa, Tmcc2, Pex12, Tmem79, Tbrg4, Ncbp3, Inpp5a, Zfp281, A930003A15Rik, Tmem230, Ercc8, Hdgfl2, Scn3b, Elmo1, Dipk1c, Colgalt1, Use1, Coq5, Naa30,
Sestd1, Cdnf, Stpg1, 1810049J17Rik, Pip5k1b, Hsp90b1, Rcor3, Avpi1, Acad8, Zfp160, Zfp980, Galk2, Or12d12, Uap1, Arhgef37, Rnf38, Cbfb, H2bc4, Gart, Mtmr9, Lactb2, P3h2, Jmjd7, Psmd7, Pax1,
Cyp2c68, Tbc1d10c, Gm43720, Epo, Prss8, Ift122, Psmb4, Mapda, Spry1, Gpn1, Sco1, Ampd1, Hcfc1r1, Egr3, Med16, Gm21985, Zmat2, Krtap2-22, Tlk1, Capn15, Leng8, Napb, Ube2e3, Tmem19, Capn10,
Slc22a17, Rdm1, Utp15, Pgk1, Nudcd2, Eef1akmt2, Rbm42, Ptprs, Prpf18, Cntrl, Ldhb, Mlf1, Rnf167, Atp6v1d, Sys1, Ndufs5, Arap1, Sh3bp4, Zmiz1, Gse1, Dus4l, 1700018F24Rik, Enkd1, Tm2d3, Slc38a6,
Ipmk, Klhdc4, Zfp703, Nme7, Dnajc6, Pou3f4, Gar1, Uros, Zfp989, Tle1, Gm10837, Acss2, Zfp988, Tssk6, Tvp23b, Rfx2, Hyi, Gabrg2, Kif5b, Yipf2, 4930553M12Rik, Slco5a1, Dhx37, Aimp2, Carf,
Gfap, Limk1, Insrr, Cdhr4, Col4a5, Tgfb2, Phgdh, Pitx1, D1Pas1, Glud1, Mospd3, Prr14, Pdzrn4, Wwox, Crtac1, Slc1a6, Patz1, Prkci, Nkapd1, Yme1l1, Rin2, Gja5, Myd88, Alg12, Smoc2,
Anapc2, Trav5-1, Zfp612, Shisa7, Rbp4, Cln8, Slc25a19, Stmn4, Sec16a, Cadps, Ncam2, Pan3, Rsph4a, Atp5f1a, Igkv9-123, Tax1bp3, Cimip2b, Gucy2e, Best1, Tepsin, Prxl2b, Zfp146, Lrrc4, Esco1, Lsm12,
Acsl5, Lgr6, Shkbp1, Gm5141, Cc2d2a, Hgh1, Cd247, Rps11, Kptn, Rad23a, Slc30a6, Dynlt2b, Pex3, Zcchc14, Sil1, Smpd1, Gm29394, Rps6kc1, Pgs1, Cand1, Ankrd37, Pias1, Cyp2c67, Pex14, Secisbp2,
Tspyl4, Gpr22, Ints7, Tbc1d31, Oaz2, Dhx33, Ms4a5, Dynll1, Slc35f4, Mboat4, Pnma2, Fras1, Gm14443, Paxbp1, Riok2, Ccdc150, Abce1, Dnaaf10, Pik3r3, Fen1, Dnajb11, Cdk14, Mthfsd, Camta2, Tm9sf2,
Ppp1r13l, Gpr180, Rgs22, Por, Utp23, Cpa2, Gpr75, Map3k20, Nbeal2, Or4p22, Hmmr, Pigz, Ephb6, Armc3, Actr5, Atn1, Ciapin1, Ufd1, Rpia, Ttc19, Slco1a7, Eif1ad, Uchl5, Cyc1, Cyb561a3,
Slc2a6, Cwc15, Pkp4, Uba5, Rmi2, Gm16503, Bud31, Ddx56, Abhd10, Doc2a, Lgals4, Cyb5r3, Ybx1, Ndufa5, Cmtm7, Pomt1, Ppig, Cat, Wdr83, Tefm, Rad51ap1, Zfp61, Pim2, Stimate, Pcdhb21,
Ica1l, Pisd, Zbtb49, Otud3, Ppp1r12a, Scube3, Hbs1l, Mrpl9, Pde4a, Osbpl10, Gm2237, Ewsr1, Osbpl2, Pex13, Pde8b, Slc28a3, Gins1, B9d2, Igbp1, AI854703, Pi4k2a, Lfng, Tmem263, Cyp2b10, Idh1,
Podxl2, Ipcef1, Maml3, Lgmn, Or6c65, Cldn12, Mapk1, Csn1s1, Dhfr, Xpo7, Larp1, Tpbgl, Zfhx2, Inka1, Mettl25b, Gm11992, Dph1, Dytn, Stbd1, Bmyc, Or9i1, Ugt1a1, Slc52a2, Syt12, Gatad2a,
Gm28036, Kcnip1, Atp1b1, Etaa1, Mzt1, Hoxb5, Ccn2, Fam220a, Ndufaf7, Zfp367, Usp33, Cited2, Ift70b, Atp1a1, Cyb5a, Ttc13, Atraid, Hmbox1, Isg20l2, Rhot2, Anks1, Hnrnpl, Pbx4, Bag2, Scn2a,
Golgb1, Sgtb, Gm10308, Kmt2e, Got2, Ern1, Mief1, Rims1, Zfp704, Hp1bp3, Actr3b, Srrm4, Bap1, Prmt2, Fnbp4, Ulk1, Dzip3, Ran, Eif4e3, Dlg2, Prdm8, Supt16, Efnb2, Mast3, Herpud1,
Ccdc40, Tmem11, Robo1, Nudt14, Pptc7, Esp36, Pkn1, Tbccd1, Clptm1l, Toe1, Csf3r, Six3, Pde8a, Cblif, Rpl34, Adh5, Dpp8, Or5p56, Plekha3, Grtp1, Pate2, Znrf1, Ankrd28, Rufy3, Tmem179b,
Pusl1, Cmc2, Fgf16, Hal, Rnaseh2b, Rbis, Garnl3, Scrn1, Acad11, Or5d37, Zfp438, Rwdd4a, Tmem143, Slc4a8, Adra2b, Sh2d5, Sigirr, Ahctf1, Sapcd2, Glyr1, Zfp174, Usp27x, Ephb2, Pcnp, Lrrc56,
Or2a51, Cfap119, Trafd1, Prpf19, Ppp1r36dn, Prkcq, Meig1, Lce1b, Pkhd1, Klrg2, Slitrk1, Mt3, Ap2a1, Apoa1, Trmt1, Cnst, Cfap410, H2ac6, Gm4841, Smtn, Mfng, Nt5c2, Slc15a2, Sec24c, E2f7,
Bbs2, Fam124b, Nucleolin, Cmtr2, Shmt2, Nr2e3, Fxr1, Khdrbs2, BC029722, Haus4, Prpf38b, Zfp639, Dennd2c, Sephs1, Trmo, Sars2, Thap12, Spred1, Aurkaip1, Lig4, Pcdh7, Polr1f, Cdc40, H2-T13, Usp46,
Kpna1, Otud4, Egf, Gxylt1, Pdzk1ip1, Arap2, Dhx29, Usp31, Ifngr1, Csgalnact1, Nol7, Brms1l, Ten1, Phf21a, Nlk, H2ac13, Anapc15, Col25a1, Nfatc2, Elp2, Akip1, Gm20403, Cpeb4, Akap12, Esr2,
Fam13c, Ubox5, Aplp2, Pde4dip, Dxo, Cdk19, Pnrc1, Wac, Iqgap1, Abcb8, Nexn, Fbxo25, Sfxn2, Aak1, Sesn1, Ccdc24, Grina, 3110070M22Rik, Med27, Atp1a2, Lpgat1, Celf2, Lgals1, Etfdh, Plekha6,
Meis3, Spata31d1e, Zfp282, Purg, Zfp663, Synj1, Tdrp, Gtf3c5, Mtor, Grm2, Odam, Srpk1, Aatf, Pabpn1, Mrpl32, Spag9, Btnl6, Tmem163, Slu7, Ube2d2a, Pcdh18, Cables2, Cuta, Fbrsl1, Slc25a18,
Arfgap2, Dnai1, Dusp15, Lrr1, Cep63, Gsk3b, Lrfn2, Plekhb1, H2bc9, Strada, Tmem223, Mrps18a, Tyw5, Ogfr, Cfap53, Synpr, Tlnrd1, Smg6, Xpnpep3, Crx, Chfr, Nbl1, Podxl, Scml4, Pspc1,
Satb1, Atp6v0b, Mbtps1, Lca5, Mtln, Papolg, Calm1, Zmym6, Dusp28, Zmym2, Osbpl7, Tcte2, Cox7b2, Fmc1, Map4k5, Fah, Tbc1d19, Gpr165, Tm6sf1, Pinx1, Trav7d-4, Zfp318, Ttc9c, Aldh7a1, Atp6ap1,
Gdi1, Igkv1-132, Mettl9, Apc2, Wapl, Mag, Cldn22, Mylk, Klhl32, Get1, Gphn, Ptpn2, Spns1, Ncapg2, Farp1, Higd2a, Fam76a, Arg2, Lonp2, Inpp4a, E130114P18Rik, G3bp1, AU041133, Pex5l, Hspb3,
Nr2c2, Serinc1, Kcnq4, Zfp821, Asb8, Gm44503, Slc35e2, Lurap1l, Miga1, Eef1a1, Or1i2, Or51e1, Cep97, Cimip2a, Bend3, Atp1b3, Cyp4x1, Vash2, Foxi3, Timm17a, Psg16, Sigmar1, Slc35h1, Atosa, Cxcr4,
Sharpin, Commd1b, Cit, Kcnh6, Arhgap12, Gpr108, Clstn2, Rbm15, Npas4, Ap5z1, Trim35, Alkbh7, Vmn2r116, Prdx6, Stx2, Rfx3, Or10j2, Uqcrq, Olfml3, Mast2, Klhdc1, Psma4, Oser1, Tchh, Cox7c,
Lsm5, Shc3, Fbf1, Dgkz, Tcp11l2, Ap1ar, Elp5, Rgmb, Fez1, Orc3, Simc1, Copb2, Heg1, Tigd5, Sema7a, Gm2a, Cpne5, Pou3f1, Tfpt, Bcs1l, Kpna3, Cacng7, Pik3ip1, Tars1, Rps14,
Atpsckmt, Plcg2, Atp5mc2, Tbl2, Nsg1, Wfs1, Rbmxl1, Actr10, Zfp600, Rabggtb, Hagh, Washc4, Ift80, Wnt3a, Sacs, Sctr, Srsf11, Pkn2, Tbc1d1, Sag, Fbxo17, Traip, Kansl3, Cyfip2, Hmbs,
Bcar3, Kdm4d, Rps8, Igsf23, Ddx54, Chmp7, Tmed5, Iqcg, Zfp106, Appl2, Sgsm1, Cpa5, Abcc4, Ugp2, Pappa, Snhg11, Cnot3, Mrps7, 4930507D05Rik, Ciao2a, Gas7, Cdca3, Gphr, Syt5, Rpgrip1l,
Arhgap23, Isl1, Mamstr, Tkt, Ccni, Rab40c, Rfx6, Bcl9, Eps8l2, Xrcc6, Faah, Ntrk2, Fam178b, Nbea, Myo1e, Or52e3, Wnt11, L3mbtl2, Pimreg, Zfp606, Pin1, Atl2, Zfp37, Tgs1, Ppp1r8,
Iftap, Borcs8, Farsb, Elovl6, Ccdc51, Apol7a, Adam9, Rpa1, Sae1, Dhps, Gipc2, 4930522L14Rik, Trappc12, Tha1, Nsf, Fbxw5, Txlnb, Nhlrc3, Cblc, Mlst8, Zfand5, Nat8f1, Chst4, Zfp934, Zfp366,
Actn3, Alg14, Prepl, Hcn1, Cntn1, Uqcrc1, Apod, Pvr, Crispld2, Smarcd2, Arl2, Shpk, Rnf19b, Tmed9, Sgcd, Ccdc110, Zswim8, Bmp1, Steap2, Galns, Tmem60, Crp, Rp2, Sugct, Cltc,
Mypn, Retreg3, Mib1, Pla2g2e, Tjp1, Rhbdl1, Stra6, Yap1, Dars2, Ubqln1, Pes1, Loxhd1, Hip1, Iglc2, Rmnd1, Zc3h7a, Prickle2, Abca8b, Cpsf6, Nudt6, Nbdy, Igsf5, Fam20b, Nsmce2, Rasd1,
Pitx3, Golga7, Amd1, Zc3h8, Ebf2, Zfp341, Snrpd3, Zfp408, Dock3, Syce2, Adamts2, Cstf3, Ermap, Eloa, Igf2bp3, Fyn, Rbl1, Naf1, Nrm, Mmgt2, Chrna5, Tmem178, Mtarc1, Abl1, Cdc20,
Chrm2, Or10d5j, Msh5, Eif5b, Larp7, Anxa2, Rnf43, Kcnh1, Pkmyt1, Gatad2b, Pi4ka, Pgam1, Nudt18, Kcnn3, Fryl, Tnk2, Hnrnpm, Pdlim5, Gmds, Rgs17, Ndufaf2, Prmt7, Pnma8b, Fbxl3, Zfp975,
Ralgapa2, Vwa3b, Dnaaf1, Smim12, Alg8, Cdo1, Mtcl2, Tspan15, Cers6, Vmn1r196, Prpf38a, Ier3, Aqp4, Samd4, Camkmt, Nek6, Sack1d, Sirt2, Gm10941, Smndc1, Prr5l, Eno4, Sh3bp5l, Tsnaxip1, Rbms1,
Knl1, Fer1l6, Slc23a4, Clec16a, Ppil4, Lhx5, Frs2, Elf2, Sbno2, Fbxo28, Or51p1, Sat2, Bend7, Tmem65, Trim27, Vldlr, Srrm3, Asf1a, Kif24, Selenof, Magi2, Etfb, Chrnb2, Mrps18b, Nudcd3,
Sdr42e1, Cited4, Foxk2, Gabrg1, Rpl30, C7, Pirt, Nutm1, Trat1, Thoc6, Supt4a, Tcea1, Izumo1r, Aacs, Spcs1, Trim11, Vdac3, Stk35, Mlip, Zfp995, Ank2, Bod1l, Homer2, Sac3d1, Tacc3,
Cul4b, Cstad, Pnpo, Usp13, Rap2c, Or8g21, Crebzf, Snx3, Trim3, Rprd1a, Sox4, Noc4l, Gpatch1, Slc71a2, Tenm3, Ubqln4, Cptp, Spef1l, Syt4, Sertad3, Opa1, Cyb5d2, Gm14401, Gabrb2, Eef1g,
Rps2, Gad1, Fbxo38, Serpinb8, Cry2, Nsg2, Vdac2, Pcdha6, Tollip, Zfp260, Zfp791, Ppp1cc, Mpzl1, Ilf3, Rccd1, Fiz1, Sox12, Itpa, Mtpap, Trim2, Ano10, Nfib, Pcyt2, Meiosin, Stat5a,
Patj, Xpo5, Hmgcs1, Zfp935, Dpy19l4, Irx6, Eps15, Kbtbd12, Rps6ka5, Vmn1r70, Sf3a2, Phospho2, Rbbp9, Aldh18a1, Carmil1, Rtkn, Tmem9, Urod, Mn1, Tada3, Pramel1, Resf1, Coq6, Zfp697, Ccdc116,
Lman2l, Pgp, Pigw, Synrg, Rbck1, Bphl, Actr1b, Slc35f5, Ubc, Wasl, Ints3, Hnrnpul2, Ppfia4, Rpl31, Fcsk, Zfp609, Zfp691, Astn1, Swi5, Adgrl1, Dll3, Lgi4, Trim7, Odf2l, Sin3a,
Dpagt1, Slc25a38, Tecpr1, Mfsd6, Cfap73, Hnrnpa3, Ftl1, Selplg, Abr, Cdkl5, Itprip, Rgs7, Tiprl, Zgpat, Gfer, Odc1, Qser1, Elf5, Hsd17b2, Ndufb7, Pdhb, Arhgap42, Gtf2h4, Hgs, Wdr35,
Manea, Eme1, Rassf5, Zfp521, Tut4, Lin7b, Fndc3b, Clic6, Babam2, Man2a1, Sorbs2, L2hgdh, Zfp346, Rftn1, Enox1, Rnf114, Bysl, Zhx1, Sox1, Prdm16, Pdxp, Vmn2r112, Mcm2, Map1s, Kdm1a,
Klf16, Akap9, Tle2, Tnr, Enpp5, Psmd11, Chil4, Pik3c2g, Mad2l2, Polr3gl, Stard13, Ptms, Mycl, Krt27, Dusp11, Zfp472, Fbxl13, Card10, Micall1, Npepps, Scg3, Mup7, Nphp1, Brca1, Wdr62,
Phip, Ric1, Far1, Fezf1, Cpne7, Wdpcp, Hyal3, Clic1, Nop56, Pdcd7, Pigu, Stip1, Ankrd13b, Dmxl1, Parg, Ptp4a1, Shoc1, Ntrk1, Rmdn1, Snrnp200, Stpg4, Thra, Ptger3, Ppip5k1, Slc15a1,
Tbc1d7, Or1e16, Lrrc38, Idh3b, Mpdz, Tctn3, Gramd2b, Vps13d, Zfp950, Pts, Gga2, Hspe1, Ube2d3, Timm13, B4galt7, Lrrc8d, Abhd4, Psmd9, Slc1a4, Zfp981, Mapkbp1, Tbcd, Tmcc3, Bcl2l1, Pole2,
Nab2, Sting1, Scamp1, Ncaph2, Hectd4, Pramel12, Tank, M6pr, Mrps10, Rpl29, Tcp11l1, Pnkd, Pxmp2, Csrp1, Kif1b, Zswim7, Enpp6, Mettl17, Tmtc4, Krr1, Lamc2, Lrrk1, Pnldc1, Mtrr, Caprin1,
Zfp696, Cbx6, Stk39, Zfhx4, 4930583I09Rik, Pigq, Gpd1l, Srp19, Fam120b, Chrna4, Gm21411, AY074887, Trappc2, Chd6, Amacr, Frmd6, Golga1, Cwf19l2, Chchd4, Glra3, Grb2, Haus3, Pdia6, Erap1, Trf,
Pclaf, Kbtbd2, Ms4a8a, Camkv, Arl3, Efcc1, Sh2b2, Hace1, Acox1, Rapgef2, Zfp62, Ttc32, Dnmt3l, Rapgef1, Mrm1, Abraxas1, Rpl41, Hspa8, Gcc2, Hnrnpr, Wdhd1, Fam110a, E130116L18Rik, Xk, Hdac4,
Bcl2l2, Tnnt2, Fbxo5, Exosc1, Cibar2, Wdr90, Pus3, Lgi1, U2af2, Taok3, Abhd17c, Baiap2l1, Prr13, Sycp2, Surf6, Tmprss15, Ints13, Asic5, Trmt10a, Bcl7c, Nsfl1c, Gpkow, Gm42791, Trub2, Nup42,
Thrb, Hspa4, Wdr82, Rasgrp2, Gck, Tafa2, Traf3ip2, Kcnk5, Eapp, Atp4a, Rnf181, Gm10406, Brd10, Hmx3, Ddah1, Ptpn6, Utp18, Pign, Wdr19, Nek9, Pds5a, Atp13a3, Reps1, Anp32b, Ago1,
Arhgap20, Ap1g1, Ints5, Adam11, Zwint, Nop16, Rybp, Lsm7, Cgas, Cnp, Mpped2, Fam241b, Zbtb34, H2bc27, Emc4, Gm10203, Cpne1, Cops4, Adck5, Oca2, Azi2, Sugp2, Msra, Abi1, Zscan20,
Mxd1, Cct5, Pou5f1, Rab14, Psmd6, Mpc1, Cdca7, Zfp213, Oxct1, Med6, Skor1, Hdac10, Dclre1a, Vamp3, Cbs, Anks6, Adap1, Dbp, Vps51, Gpn2, Rrp15, Nptn, Dis3, Gid4, Shf,
Kdm3a, Rcbtb2, Uvrag, Kdelr1, Snrpa1, Dhx57, Fbxo21, Sec14l3, Cd1d1, Ctsc, Gm28557, Megf8, Mcc, Fstl3, Plekha4, Trp53inp2, Bbs5, Hmg20b, Pomgnt1, Rbm38, Dusp18, Npsr1, Rnf40, Srsf1, Ctbp1,
Ubb, Atpaf2, Zfp459, Taar8c, Rbks, Crip2, Vangl1, Spcs3, Pde4d, Cip2a, Tex9, Gmeb2, Palb2, Vps18, Bag4, Gm17472, Adprs, Pnpla2, Iqck, Etf1, Pomt2, Ap1s2, Osr1, Zfp422, Phf19,
Cdc25a, Emc2, Tmem95, Zfp715, Ubl7, Tmed2, LTO1, Flvcr1, Timm44, Rnf214, Wdr43, Glod4, Dcdc2a, Hspbap1, Mrpl49, Csf1, Ccdc162, Agtrap, Ccdc192, H2ac22, Gpr141, Xpnpep1, Prdm13, Anks3, Gm7324,
Pcsk7, Ckap2, H2az1, Gtf2e2, Eif4b, Atg5, Ywhaz, Sdf2, Pla2g2f, Mthfsl, Prrt2, Asah2, Brsk2, Atg4c, Kifap3, Gnb2, Nvl, Cep44, Zfp804a, Adrm1, Bmal2, Eif2b4, Lta4h, Tmem47, Slc43a1,
Epyc, Agfg1, H2az2, Dph5, Cnot12, Orc1, Slc38a10, Mmp19, Tmem198b, Clcn3, Slc23a2, Rps25, Ltn1, Rnase6, Zswim9, Mindy3, Mtcl1, Zfp446, Wnk1, Mrtfa, Mapk3, Smarcd3, Ubn1, Sult2b1, Sugp1,
Rhbdd3, Glrb, Aste1, Kel, Atrx, Gcsh, Prok1, Rgs13, Or10ak8, Ctps2, Anxa11, Mrgbp, Eri3, Mtss1, Cd82, Plxna4, Gkn3, Smad1, Ing2, Borcs6, Numa1, Sgf29, Sema6d, Fam110d, Ap1m2,
Ralgds, Ccnj, Chst11, Ttll9, Hap1, Usp17le, Or51i2, Adamtsl2, Capn3, Trrap, Znrf3, Fgf7, Asb17, Itgb1, Rab27b, Atp6v0d1, Rnaseh1, Igkv4-50, Rnf182, Nop2, Snap29, Fbxw21, Snrpf, Mtrex, Gzmk,
Lsp1, Rell1, Tmbim6, Zscan2, Mblac2, Slc22a15, Fbll1, Elovl5, Ttc3, Pacsin2, St3gal5, Zkscan2, Mup10, Gm26920, Ngef, Rae1, Cryl1, Arhgap33, Xpa, Ubald1, Stk40, Eps15l1, Polg2, Npr3, Bag6,
Clmp, Ctsa, Gmcl1, Slc5a6, Pbdc1, Dcbld2, Naxd, Kifbp, Npnt, Stx11, Abca5, Pipox, Mrps35, Dlx5, Eif4a1, Stxbp5l, Pdlim7, Galnt4, Wdr36, Cul2, Spint4, Igkv7-33, Nasp, Stk32c, Cnpy3,
Fcgbp, Ift46, Gabbr1, Bmal1, Atg16l1, Wdr77, Casp9, Aars1, Hdgfl3, Mdc1, Gm10715, Sdc4, Minar2, Pygm, Tfeb, Asb6, Hhex, Ebag9, Borcs5, Unc13b, Slc16a6, Zik1, Arhgef19, Pls3, Crk,
Gng7, Acat2, Apba2, Khsrp, Kifc1, Msantd1, Lhx1, Ttf1, Derpc, Mfap1a, Ogfod2, Dok7, Igkv8-28, Cfb, Tcerg1, Apaf1, Atosb, Ckap5, Csnk2b, Gtf3c1, Rpl7l1, Atp5mc3, Bach2, Nle1, Prcc,
Ssbp3, Ccdc191, Ano5, Cript, Atp5f1d, Gm20441, Tasor2, Or5ac16, Aagab, Ncaph, Katna1, Yjefn3, Kctd6, Letm1, Clxn, Lamp5, Sclt1, Synj2, Lnpep, Thoc3, Chtf18, Neu2, Aox3, Get3, Gm10644,
Pate8, Mesd, Rheb, Ttc8, Laptm4a, Htatsf1, Morc3, Or3a10, Radil, Dgat1, Serpinf2, Zc3h12c, Zic4, Hexim2, Twf1, Plekhf1, Flywch1, Dusp8, Plekhg5, Esp1, Zfp992, Tssc4, Prss55, Lemd2, Sgta,
Bsg, Tdg, Tnip2, Gpx1, Fam90a1b, Nme4, Prph2, Ppia, Sec61b, Rabl6, Mindy2, Fra10ac1, Als2, Pcdhb11, Dffb, Nedd4l, Mup20, Zzz3, Rasgrf1, Tbl3, Zmynd10, Eaf1, Rc3h2, Brat1, Riok3,
Cage1, Zfp523, Gm42878, Prpf8, Hk3, Ugt1a6a, Neu3, Eif4g2, Pced1a, Gtf2e1, Epc1, Abcg1, Sez6l2, Rabl3, Dhx35, Vmn2r111, Sec31a, Gm8113, Ltbp4, Zfp384, Spast, Ccdc57, Tada1, Kirrel3, Zfp334,
Ppm1b, Foxg1, Wnt5b, Mtcp1, Zfp473, Zfp275, Arhgap11a, Spata31d1b, Ppa2, Ercc6, Ccdc13, Gstm6, Pde7a, Tamm41, Tet1, Tmem208, Wdsub1, Zeb1, Ankrd44, Edem2, Cdc5l, Gnaz, Thap11, Mpnd, C1qtnf3,
Igfbp3, Cutc, Mpp3, Baz1a, Sdhaf2, Swsap1, Tfdp2, Prss41, Fam221a, Cacna1b, Usp21, Nipa2, Zfp952, Asph, Tmem138, Map3k1, Rpap2, Ube2o, Dclk2, Alg9, Armc8, Tmtc2, Wipi1, Ppp1r3e, Nabp2,
Rsph14, Rnf24, Prim2, Pcdh15, Rnf31, Fam78b, Or9i2, Lsm3, Srd5a1, Cyp21a1, Nudt1, Dmac2, Rnf150, Hilpda, Sec11a, Fbxo24, Zswim6, Kif16b, Dhx38, Casp2, Taf6l, Mfn2, Mcm4, Mipep, Hoxc4,
Akt1s1, Fxyd3, Zbtb45, Tsc22d1, Eef1e1, Timp2, Fam204a, Agbl3, Ythdc1, Actr8, Foxs1, Zfp157, Irgq, Prdm9, Hbq1b, Pla2g5, Acad12, Slc20a1, Syngr4, Dlx2, Gjb6, Trappc13, Incenp, Timm9, Ina,
Pdss1, Abt1, Orc2, Tmem8b, Vcp, Ltbp2, Alkbh8, Nsl1, Col8a1, Copz1, Dlgap2, Rfxap, Ctnnbl1, Ubfd1, Ahsa2, Ipo8, Eml4, Tfg, Cend1, Cbx2, Cilk1, Dcaf11, Calhm5, Chid1, Pih1d1,
Puf60, Prr11, Madd, Pold2, Zfp707, Ca6, Tmc6, Caap1, Pacrgl, Trim32, Tm7sf2, Zfp324, Siglecl2, Traj20, Hk2, Zdbf2, Kcnn2, Slc37a4, Rnf2, Bscl2, Bicd2, Or4f59, Atp7a, Mpzl3, Natd1,
Rhobtb1, Gucy1a2, Hnrnpc, Decr1, Smc4, Amfr, Mpig6b, Dhx34, Pabpc4, Pcdh11x, Slc60a2b, Strn4, Mtmr4, Ccdc136, Chm, Akap17b, Commd1, Mindy1, Ankrd17, Tspan5, Trir, Atp5pf, Meak7, Nrde2, Rassf7,
Vmac, Pcdh8, Mif, Snrpe, Trgv4, Otol1, Aurkb, Ppp1r35, Zkscan1, Dnajb13, Znhit6, Fdx1, Phactr1, Mon2, Hsp90ab1, Hk1, Cbr1, Arl5b, Apela, Kctd10, Idi1, Taf1, Rex2, Gm904, Vmn1r87,
H2bc18, Psma2, Sfi1, Chchd1, Dennd4a, Agxt, Mb21d2, Trgv7, Msh4, Slc2a4, Dcaf8, Mre11a, Egflam, Tyro3, Ibtk, Usp25, Exoc2, Gtpbp6, Spata3, Pde10a, Rraga, Med31, Mtf2, Psd3, Arhgef10,
Fzr1, Atp8b2, Cdadc1, Tnfrsf13c, Baat, Zfp850, Pot1a, Nabp1, Nup155, Ptprg, Popdc1, Stim1, Zfp3, Snx18, Scn7a, Bcl2l12, Rnf123, Sox15, Celf6, Atp6v0e, Tomm40l, Rrp7a, Tubd1, Itprid2, Grcc10,
Pcdhac1, Nbas, Chrac1, Gfpt1, Syt2, Ppp2r5a, Hexa, H1f3, Mul1, Dnah12, Pigg, Polh, Eif2s2, Khdc1b, Fech, Eral1, Tbx1, Yars1, Vps37c, Slc36a1, Hdac5, Ckap2l, Pacsin1, Clptm1, Mrps15,
Cntn4, Nsun4, Rem2, Optn, Rhoq, Aadacl3, Zbtb21, Or2f1b, Trip12, Lrrc73, Josd1, Abcg3, Kdm8, Trim23, Ubap2, Atxn7l3b, Rad52, Rpl19, Rcor1, Sgk1, Rho, Mrpl11, Lhfpl7, Foxd1, Safb2,
Pik3r2, Hexd, Ago2, Klhl2, Vwa5b1, Trappc2b, Nt5el, Gm19965, Dnah7b, Rcc2, Egln3, Rnf185, Mthfd2l, Kif5c, Sec61g, Insm1, Atxn1, 2810408A11Rik, Mgme1, Set, Slc9a3, Ip6k1, Xpo1, Prune1, Gm21974,
Pgghg, Slfn8, Plk2, Thsd4, Galnt1, Crnn, Shroom2, Zfp874b, Rubcn, Glt6d2, Siah2, Rora, Zfp322a, Coq7, Nipsnap1, Slc24a5, Alms1, Rtf2, Spata17, Rnf32, Rnf227, Accs, Eogt, Gpt, Rhcg,
Ugt8a, Eml1, Bmpr1b, Pafah2, F2rl2, Olig3, Acot12, Pkd1, Zbtb18, Ncoa2, Traj30, Slmap, Wdr73, Gsto2, Spc24, Rnf207, Spta1, Mrpl4, Foxr1, Fuca1, Fzd4, Cep89, Rtn4r, Timm50, Umad1,
Tmem135, Sec23ip, Wbp1, Nxt1, D2hgdh, Nr5a2, Wsb1, Spdye4b, Rps6kb1, Cecr2, Ecm2, Iws1, Lrig3, Clcc1, H2bc7, Spef2, Cox16, Zfp94, Necab1, Zfp664, Sumf2, Mapre2, Zfp365, Prex2, Mthfs,
Nelfa, Dync2h1, Alcam, Mrpl54, Tubb4b, Pak2, Surf1, Mrps30, Atp9b, Kiaa0100, Kif22, Pgap2, Zfp655, Serinc5, Arl4d, Nr1h3, Ap3s1, Cmpk1, Me1, Tmpo, A930004D18Rik, Zscan29, Chmp2a, Rcor2, Kidins220,
Bzw2, Ptpn11, Aip, Grsf1, Ttpal, N4bp2, Clcn4, Hmgcr, Hrct1, Tgif1, Gmfg, Zmynd19, Trmt1l, Cdk6, Coa3, Nfix, Zhx2, Stk33, Snapc3, Pax5, Trpc4ap, Gins2, Mrpl57, Spag7, Fndc3a,
Smco2, Flt3, Stk32b, Dbn1, Cox20, Cbr4, Haus8, Slc67a2, Selenok, Mark4, Nsdhl, Dhcr7, Dcaf1, Ppm1k, Rwdd1, Esrrb, Enpp2, Prr14l, Fgd4, Mrm3, Josd2, Zfp784, Gspt1, Tmem160, Cr1l,
Spryd4, Scn3a, Ehd1, Thrsp, Smpd2, Celf3, Qpctl, Rab27a, Lrif1, Spire2, Maskbp3, Asb7, Ogdhl, Amn1, Or10ag52, Lrrc40, Galnt3, Lars1, Zic3, Pank3, Lcn8, Mymk, Mdp1, Col6a5, Gm10778,
Rph3al, Peak1, Epx, Sgms1, Fancd2, Glce, Pias3, Polr2k, Col9a2, Ypel1, R3hdm1, Shisal1, Slc30a9, Kncn, Btg3, Otof, Rbm24, Gna13, Mmrn2, Higd1a, Otop3, Stx3, Podnl1, Gfm2, Gm4131,
Arhgap19, Ficd, Fscn1, Myh3, Pla2r1, Nt5dc1, Polr3e, Klc2, Nlgn1, Hcn4, Ppm1h, Psmd14, Elavl2, Dolk, Timcc, Pigt, Foxd2, Zfp1008, Bub3, Ttll11, Trmt5, Tmem129, Usp34, Bpnt1, Elp6,
Prps1l3, Dgka, Anapc11, Repin1, Ccm2, Eipr1, Hes1, Camk2a, Msmo1, Tulp4, Drg2, Aup1, Got1, Pold3, Zfp182, Zfp451, Lrba, Il20, Hsd17b4, Tenm4, Setd1b, Gys1, Narf, Rassf1, Foxo4,
Cldn5, Mex3c, Smu1, Mcrip1, Zfp7, Ifit3b, Mpi, Ptprn2, Wscd2, Fam20a, Fam234a, Nub1, Fam3c, Fam217a, Fam3a, Scai, Baz2b, Arid3b, Kalrn, Ccnjl, Uggt2, Exoc1, Krabd5, Fxr2, Trim17,
Cyp2g1, Kctd3, Nln, Fbxl16, Katnbl1, Adamts8, Syt13, Rpl36a, Isca1, Igfbp4, Mff, Trim39, Fbxo45, Setdb2, Spink1, Cdk16, Tssk3, Rrp8, Zfp84, 4930519G04Rik, Gm27029, Os9, Senp8, Arfrp1, Mtr,
Ube2w, Lcorl, Vps36, Uso1, Stx16, Cma1, Alkbh6, Sncb, Mtfr2, Jarid2, St6gal1, Dctn5, Vps33b, Ptprr, Abcb1b, Pip5k1a, Kif2a, Pcgf3, Kxd1, Psmd5, Ctu2, Serpini2, Mmachc, Pla2g6, Kcnk10

Transcription factor: Onecut2 (one cut domain, family member 2)
